# apolipoprotein binding

Organism: Canis lupus familiaris
Source: Gene Ontology annotations
Aspect: molecular function
Evidence codes: IBA biological aspect of ancestor; IEA electronic annotation

Binding to an apolipoprotein, the protein component of a lipoprotein complex.

Genes annotated directly (3):
- ABCA1 (ATP binding cassette subfamily A member 1): enables, IEA
- LRP6 (LDL receptor related protein 6): enables, IBA
- LRP8 (LDL receptor related protein 8): enables, IEA

Genes annotated directly: enables, IBA; IEA (4):
- LIPC (lipase C, hepatic type)
- LPL (lipoprotein lipase)
- LRP1 (LDL receptor related protein 1)
- VLDLR (very low density lipoprotein receptor)

Identifier: GO:0034185
Parent terms: is a protein binding
Child terms with annotated genes: apolipoprotein A-I binding (1)
